Gene set: MP:0001264 increased body size
Species: Mus musculus
Database: Enrichr library MGI Mammalian Phenotype 2017
Set type: genes associated with a phenotype

Genes (18):
Cdkn2c, Col1a1, Dmd, Dnm1l, Esr1, Gpc3, Igf2r, Lepr, Mc4r, Mstn, Ptch1, Ptpn3, Rras2, Sgcb, Snrpn, Sptbn1, Trpc1, Txndc2
